GOCC_SOLID_PHASE_OF_INTERSTITIAL_MATRIX
Mus musculus, MSigDB 2026.2.Mm, GO cellular component

solid phase of interstitial matrix

Exact source: GO:0140151

Members (193):
Dmp1, Col14a1, Hmcn1, Fbn1, Mmrn1, Mgp, Igfbp7, Tnr, Fbn2, Mmrn2, Col9a3, Kcp, Ecm1, Ltbp4, Sparcl1, Tnfaip6, Lox, Col20a1, Dspp, Vwa7, Col6a3, Lgi4, Fn1, Emid1, Tinagl1,
Matn1, Col18a1, Fbln7, Igsf10, Mfap1b, Reln, Vcan, Sned1, Fbln5, Vwa5a, Adamtsl5, Otog, Ambn, Thbs3, Crim1, Fgl1, Cilp, Zp3, Comp, Efemp1, Emilin3, Vwa2, Thbs4, Hmcn2, Cdcp2,
Ccn1, Igfbp2, Col10a1, Col27a1, Col5a2, Col9a1, Vwf, Emilin1, Vwa5b1, Igfbp5, Col22a1, Col6a2, Fgg, Col1a1, Ccn6, Col5a3, Col24a1, Vwa3a, Mfap2, Ccn3, Creld2, Col11a2, Emilin2, Rspo2, Fndc1,
Egflam, Zp1, Dcn, Fga, Cilp2, Tectb, Abi3bp, Spon2, Lgi1, Ndnf, Vwa3b, Igfbp1, Lgi2, Bmper, Thbs1, Igfbp3, Matn4, Amelx, Vwa1, Hspg2, Col8a2, Adamtsl3, Pcolce, Col9a2, Sgpp1,
Ltbp1, Col26a1, Vtn, Mfap5, Mfge8, Col12a1, Slit2, Col5a1, Mepe, Zpld1, Adipoq, Oit3, Edil3, Lgi3, Cthrc1, Igfals, Thbs2, Col16a1, Gas6, Srpx, Slit3, Creld1, Otol1, Ccn5, Col3a1,
Ltbp2, Nell2, Ccn4, Loxl3, Pcolce2, Fgl2, Tecta, Col6a1, Col8a1, Bgn, Smoc1, Vwce, Ltbp3, Fndc7, Rspo3, Col11a1, Vit, Spon1, Bglap, Fbln1, Slit1, Spp1, Loxl4, Sparc, Crispld2,
Pxdn, Dmbt1, Aebp1, Igfbpl1, Mfap1a, Igfbp4, Efemp2, Vwde, Loxl2, Thsd4, Col1a2, Rspo1, Ibsp, Col2a1, Igfbp6, Matn3, Dpt, Mfap3, Vwa5b2, Lum, Rspo4, Adamts10, Tgfbi, Gldn, Tspear,
Tnn, Sbspon, Smoc2, Fbln2, Bsph1, Fndc8, Eln, Zp2, Loxl1, Adamtsl4, Mfap4, Matn2, Fgb, Ccn2, Postn, Svep1, Tnc, Coch
